Organism: Saccharomyces cerevisiae S288C
Source: Gene Ontology annotations
Aspect: cellular component
Evidence codes: IBA biological aspect of ancestor; IDA direct assay; IEA electronic annotation; IMP mutant phenotype; IPI physical interaction; NAS non-traceable author statement

Genes annotated directly (4):
- APL1 (Apl1p): part of, IDA PMID:10564262; NAS PMID:10564262
- APL3 (Apl3p): part of, IMP PMID:10564262; NAS PMID:10564262; IEA; IBA
- APM4 (Apm4p): part of, IPI with APL1 PMID:10564262; NAS PMID:10564262; IBA
- APS2 (Aps2p): part of, IDA PMID:10564262; IPI with APM4 PMID:10564262; NAS PMID:10564262

GO term: AP-2 adaptor complex
A heterotetrameric AP-type membrane coat adaptor complex that consists of alpha, beta2, mu2 and sigma2 subunits, and links clathrin to the membrane surface of a vesicle, and the cargo receptors during receptor/clathrin mediated endocytosis. Vesicles with AP-2-containing coats are normally found primarily near the plasma membrane, on endocytic vesicles. In at least humans, the AP-2 complex can be heterogeneric due to the existence of multiple subunit isoforms encoded by different alpha genes (alphaA and alphaC).
Identifier: GO:0030122
Synonyms: HA2; HA2 clathrin adaptor
Parent terms: is a clathrin adaptor complex; is a plasma membrane protein complex; part of clathrin coat of endocytic vesicle; part of clathrin coat of coated pit
